heart valve morphogenesis (GO:0003179)
Rattus norvegicus, miEAA, GO Annotations indirect mature

microRNAs (2):
rno-miR-101a-3p, rno-miR-200a-3p
